# small melanosome

Organism: Mus musculus
Source: Mouse Genome Informatics, Mammalian Phenotype annotations of single-gene genotypes

less than average size of the tissue-specific, membrane-bounded cytoplasmic organelle within which melanin pigments are synthesized and stored

Genes whose perturbation gives this phenotype (2):
- Vps33a (VPS33A CORVET/HOPS core subunit): Vps33a<bf>/Vps33a<bf> PMID:12538872
- Bloc1s4 (biogenesis of lysosomal organelles complex-1, subunit 4, cappuccino): Bloc1s4<cno>/Bloc1s4<cno> PMID:12445206

Identifier: MP:0030918
Synonyms: decreased melanosome size; micromelanosome; reduced melanosome size; small melanosomes
Parent terms: is a abnormal melanosome size
